Cardiovascular Diseases
Mus musculus, miEAA, MNDR mature

microRNAs (25):
mmu-let-7a-1-3p, mmu-let-7a-2-3p, mmu-let-7a-5p, mmu-let-7b-3p, mmu-let-7b-5p, mmu-let-7c-1-3p, mmu-let-7c-2-3p, mmu-let-7c-5p, mmu-let-7d-3p, mmu-let-7d-5p, mmu-let-7e-3p, mmu-let-7e-5p, mmu-let-7f-1-3p, mmu-let-7f-2-3p, mmu-let-7f-5p, mmu-let-7g-3p, mmu-let-7g-5p, mmu-let-7i-3p, mmu-let-7i-5p, mmu-let-7j, mmu-let-7k, mmu-miR-27b-3p, mmu-miR-29a-3p, mmu-miR-410-3p, mmu-miR-495-3p
